Gene set: GOCC_MICROTUBULE
Species: Mus musculus
Database: MSigDB 2026.2.Mm, GO cellular component
Description: microtubule
Exact source: GO:0005874

Members (383):
Abraxas2, Akna, Aknad1, Apc, Apc2, Apoe, Arfgef2, Arhgap18, Arhgap4, Arhgef2, Arl3, Arl6, Aspm, Atat1, Aurka, Aurkb, Aurkc, Bag2, Baiap2, Bbln, Bcas3, Bcl10, Bcl2l11, Bex4, Bex6,
Bicd1, Bin1, Birc5, Bod1, Bysl, Calm1, Calm2, Calm3, Camsap1, Camsap2, Camsap3, Capn6, Casp1, Ccdc57, Ccdc66, Ccsap, Cct2, Cct3, Cct4, Cct5, Cct6a, Cct7, Cct8, Cdk1, Cdk2ap2,
Cdk5, Cdk5rap2, Cdk5rap3, Cenpe, Cenpv, Cep162, Cep295, Cep57, Cep57l1, Cfap100, Cfap107, Cfap126, Cfap141, Cfap144, Cfap161, Cfap20, Cfap206, Cfap210, Cfap276, Cfap45, Cfap52, Cfap53, Cfap68, Cfap77, Cfap90,
Cfap95, Cfap96, Chmp1a, Chmp1b, Chmp2a, Chmp2b, Chmp3, Chmp4b, Chmp4c, Chmp5, Chmp6, Chmp7, Cimap1d, Cimip2a, Cimip2b, Cimip2c, Ckap5, Clasp1, Clasp2, Clip1, Clip2, Clip3, Clip4, Clmp, Cltc,
Cnp, Crhbp, Csnk1d, Cspp1, Cul3, Cyld, Cyp2a12, Cyp2a22, Cyp2a4, Cyp2a5, Daxx, Dcdc2a, Dcdc2b, Dcdc2c, Dctn1, Dctn3, Dcx, Dcxr, Disc1, Dlg1, Dnai7, Dnm1, Dnm1l, Dnm2, Dnm3,
Dpp9, Dpysl2, Drd4, Dst, Dusp21, Dvl1, Dync1h1, Dync1i2, Dync2h1, Dynlt3, Dyrk1a, Dysf, Efcab6, Efhb, Efhc1, Efhc2, Eif3a, Eml1, Eml3, Eml4, Enkd1, Enkur, Fam110a, Fam161a, Fam161b,
Fgf13, Fhdc1, Fsd1, Gas2l1, Gas2l2, Gas8, Gramd2b, Grip1, Gsk3a, Gsk3b, Gtse1, Haus1, Haus2, Haus3, Haus4, Haus5, Haus6, Haus7, Haus8, Hdac6, Hid1, Hnrnpu, Hspa8, Hsph1, Ift70a1,
Ift70a2, Ift70b, Igbp1, Iqgap1, Iqgap2, Katnal1, Katnal2, Katnb1, Kcnab2, Kif11, Kif12, Kif13a, Kif13b, Kif14, Kif15, Kif16b, Kif17, Kif18a, Kif18b, Kif19a, Kif19b, Kif1a, Kif1b, Kif1c, Kif20a,
Kif20b, Kif21a, Kif21b, Kif22, Kif23, Kif24, Kif27, Kif28, Kif2a, Kif2b, Kif2c, Kif3a, Kif3b, Kif3c, Kif5a, Kif5b, Kif5c, Kif6, Kif7, Kif9, Kifap3, Kifc1, Kifc2, Kifc5b, Klhl21,
Klhl22, Knstrn, Kntc1, Lrpprc, Lrrc49, Macf1, Map10, Map1a, Map1b, Map1s, Map2k1, Map2k2, Map3k11, Map4, Map6, Map6d1, Map7d2, Map9, Mapre1, Mapre2, Mapre3, Mapt, Marcks, Matcap1, Mefv,
Mid1, Mid2, Misp, Mns1, Mt3, Mta1, Mtcl1, Mtcl2, Mtcl3, Mtus2, Nav3, Nckap5, Nckap5l, Ndrg1, Nin, Nme7, Numa1, Nusap1, Opa1, Pacrg, Pafah1b1, Parp4, Pde4dip, Pierce1, Pierce2,
Plk1, Polb, Psrc1, Pycard, Rab11a, Rab3d, Radil, Reep1, Reep2, Reep3, Reep4, Ribc1, Ribc2, Rmdn1, Rmdn2, Rmdn3, Rnf4, Ror2, Rpgrip1l, Saa1, Saa2, Saa3, Sarm1, Saxo1, Saxo2,
Saxo4, Sctr, Selenos, Septin2, Septin9, Serp1, Shtn1, Sirt2, Ska1, Ska2, Ska3, Slain1, Slain2, Slc8a1, Slc8a2, Slc8a3, Snph, Spaca9, Spag4, Spag5, Spag8, Spast, Spef1, Spmip10, Spmip11,
Spmip5, Spmip6, Spmip8, Spmip9, Spry2, Srprb, Svil, Sybu, Synj1, Synj2, Tbcb, Tcp1, Tcp11l1, Tekt1, Tekt2, Tekt3, Tekt4, Tekt5, Tektip1, Tektl1, Tiam1, Tmem214, Togaram1, Togaram2, Tpgs1,
Tpgs2, Tppp, Tppp2, Tppp3, Tpt1, Tpx2, Trip10, Trpv4, Ttl, Ttll1, Tuba1a, Tuba1b, Tuba1c, Tuba4a, Tuba8, Tubal3, Tubb1, Tubb2a, Tubb2b, Tubb3, Tubb4a, Tubb4b, Tubb5, Tubb6, Tubd1,
Tube1, Tubg1, Tubg2, Tubgcp3, Wdr44, Wdr47, Zfp804a, Zw10
